Organism: Homo sapiens
Source: Enrichr library Rummagene transcription factors
Set type: gene sets mined from supplementary tables of open-access papers
Resource: https://rummagene.com/

Genes (252):
ABCC6, ABCG1, ABHD8, ABLIM3, ACTC1, ADAM19, ADCY10, ALDH1L2, ALOXE3, ALS2, AMDHD1, ANKRD33B, ANO1, ANO9, AP3B1, APLF, ARHGEF3, ARID5B, ARL5B, ASCC2, BANK1, BBS10, BDNF, BEND7, BMAL1,
BMS1, C2CD3, C7, CAMSAP3, CAND2, CCDC148, CCDC169-SOHLH2, CD22, CD274, CD93, CDCA2, CDH5, CDK6, CDKL2, CDKN2AIP, CEACAM19, CEP95, CFAP53, CFAP69, CITED2, CLDN1, CMTM4, CMTM6, CNTNAP2, CNTNAP3,
CNTNAP3B, CNTNAP3C, COG1, CORO7, CRP, CRY1, CTSE, CTSS, CYBRD1, DEPDC1, DLG3, DMGDH, DMKN, DNAH3, DNAH6, DNAI4, DNAI7, DNAJC25, DNAJC25-GNG10, DNAJC6, DNAL4, DNHD1, DRAM1, DRC1, DSG2,
DTWD1, EEFSEC, EGR2, EIF2B2, ELMO1, EML1, ENPP3, ERCC6L, ERI1, F5, FAM53A, FANCM, FARP2, FAS, FAT4, FBXO30, FBXW10, FBXW10B, FER, FLVCR2, FRMD3, FSIP2, GALK2, GATA6, GCNT1,
GFI1, GRIN2B, GRM8, GTF2F1, HDAC9, HECW2, HELZ2, HEPACAM2, HMCES, HPCAL4, IFNLR1, IL15, INPP5B, INTU, IP6K1, IQUB, KCNN1, KDM7A, KIF24, KIF27, KLHL20, LAMP3, LHX6, LMAN1, LMO7,
LRP2BP, LRRC8E, LRRK1, LURAP1L, LYN, MACC1, MAP3K14, METTL15, METTL15P1, MFSD6, MNDA, MTO1, MUC20, MYOF, NAF1, NAP1L2, NCAPG, NKAIN2, NLRC4, NOA1, NOL4, NR3C2, NSUN4, NT5DC1, NT5DC3,
NTN4, NXF3, OVGP1, OXTR, PAPPA2, PARP12, PARP8, PAWR, PCDH20, PGBD1, PGBD2, PIGW, PIK3R4, PKD1L1, PLCXD2, PNPLA2, PPAT, PRRC2B, PTPN5, PTPRK, PYHIN1, RAB27B, RAD51D, RAD54B, RANGAP1,
RASEF, REST, RFX1, RGS7, RIC8B, RIGI, RNF169, SACK1G, SAP130, SCAF8, SCIN, SENP2, SERPINB8, SERTAD4, SH2D3C, SH3BGRL2, SHISA6, SIDT1, SLAIN2, SLC25A25, SLC26A7, SLC29A3, SLC30A2, SLC35F2, SLC7A6,
SLITRK6, SNX33, SOHLH2, SORD, SP140, SP140L, SPAG1, SPICE1, STAB1, STARD8, STXBP1, SYNPO2, TAF3, TBC1D5, TBX4, TEAD4, TECRL, TECTA, TEK, TERF2, TICAM1, TJP2, TLE3, TMEM67, TNFAIP3,
TOP3B, TRIM21, TRIM35, TRMT44, TTC39C, TTI2, UBE2J1, USP39, UVRAG, WDR43, WNK4, WNT4, XPO4, ZBBX, ZBTB2, ZBTB40, ZBTB7C, ZC3H7B, ZFAT, ZFP41, ZNF202, ZNF23, ZNF335, ZNF365, ZNF585A,
ZNF585B, ZNF623

Set: PMC9601604-NIHMS1841143-supplement-SuppTable-3.xlsx-shared downregulated-Genes Downregulated In The Absence Of FOXO3 In GSCs And Aged NSCs FOXO3
Study: PMC9601604
